cst3
Homo sapiens, Harmonizome dataset GeneRIF Biological Term Annotations

cystatin C. The cystatin superfamily encompasses proteins that contain multiple cystatin-like sequences. Some of the members are active cysteine protease inhibitors, while others have lost or perhaps never acquired this inhibitory activity. There are three inhibitory families in the superfamily, including the type 1 cystatins (stefins), type 2 cystatins and the kininogens. The type 2 cystatin proteins are a class of cysteine proteinase inhibitors found in a variety of human fluids and secretions, where they appear to provide protective functions. The cystatin locus on chromosome 20 contains the majority of the type 2 cystatin genes and pseudogenes. This gene is located in the cystatin locus and encodes the most abundant extracellular inhibitor of cysteine proteases, which is found in high concentrations in biological fluids and is expressed in virtually all organs of the body. A mutation in this gene has been associated with amyloid angiopathy. Expression of this protein in vascular wall smooth muscle cells is severely reduced in both atherosclerotic and aneurysmal aortic lesions, establishing its role in vascular disease. In addition, this protein has been shown to have an antimicrobial function, inhibiting the replication of herpes simplex virus. Alternative splicing results in multiple transcript variants encoding a single protein. [provided by RefSeq, Nov 2014] (NCBI Entrez Gene Database, 1471)

Set type: biological term
Association: gene-biological term associations from literature-supported statements describing functions of genes
Measurement: association by literature curation

Genes (5):
- APP (amyloid beta precursor protein)
- CD22 (CD22 molecule)
- CLSTN3 (calsyntenin 3)
- CRP (C-reactive protein)
- CST3 (cystatin C)
